# protein targeting to peroxisome (GO:0006625)

Organism: Caenorhabditis elegans
Source: WormEnrichr library GO Biological Process AutoRIF
Set type: genes linked to the term through PubMed papers that mention both

Genes (12):
- acaa-2 (3-ketoacyl-CoA thiolase, mitochondrial)
- clec-134 (PAN-3 domain-containing protein)
- D1053.2 (Histone-lysine N-methyltransferase, H3 lysine-79 specific)
- daf-16 (Forkhead box protein O)
- daf-2 (Insulin-like receptor subunit beta;Protein kinase domain-containing protein;receptor protein-tyrosine kinase)
- ddo-3 (D-aspartate oxidase 3)
- fath-1 (Fatty acid 2-hydroxylase)
- mev-1 (Succinate dehydrogenase cytochrome b560 subunit, mitochondrial)
- mvk-1 (GHMP kinase C-terminal domain-containing protein)
- ndx-8 (Peroxisomal coenzyme A diphosphatase ndx-8)
- prx-1 (Peroxisomal ATPase PEX1)
- prx-5 (TPR_REGION domain-containing protein)
